# TPM1-AS (TPM1 antisense RNA)

Organism: Homo sapiens
Source: LncTarD

Negatively regulated targets (1):
- TPM1 (tropomyosin 1): Esophageal cancer, alternative splicing, cell migration(-); PMID 28754317
